Organism: Xenopus tropicalis
Source: Alliance of Genome Resources disease annotations
Evidence codes: IEA electronic annotation

Associated genes (1):
- sumf1 (sulfatase modifying factor 1): implicated via orthology, IEA based on SUMF1 (Hsa), Sumf1 (Mmu)

Disease: mucosulfatidosis
A sphingolipidosis that is characterized by leukodystrophy, ichthyosis, skeletal abnormalities and shortened life expectancy and has material basis in mutation in the SUMF1 gene that results in deficiency in multiple sulfatase enzymes.
Identifier: DOID:0050441
Synonyms: juvenile sulfatidoses; juvenile sulfatidosis; MSD; multiple sulfatase deficiencies; multiple sulfatase deficiency; multiple sulfatase deficiency disease
Parent terms: is a autosomal recessive disease; is a sphingolipidosis; is a Sulfatidosis
